Set: Hypocalciuric Hypercalcemia, Acquired
Species: Homo sapiens
Database: Harmonizome dataset DisGeNET Gene-Disease Associations
Link: https://www.disgenet.org/browser/0/1/0/C1840348
Set type: disease
Association: gene-disease associations curated from genetic association studies
Measurement: genetic association by data aggregation from genome-wide association and other genetic association studies

Genes (11):
- LPAR3 (lysophosphatidic acid receptor 3)
- MRGPRX3 (MAS related GPR family member X3)
- CASR (calcium sensing receptor)
- GPR151 (G protein-coupled receptor 151)
- MRGPRX1 (MAS related GPR family member X1)
- GPRC6A (G protein-coupled receptor class C group 6 member A)
- MRGPRX4 (MAS related GPR family member X4)
- PTH (parathyroid hormone)
- FZD4 (frizzled class receptor 4)
- OXER1 (oxoeicosanoid receptor 1)
- LGR6 (leucine rich repeat containing G protein-coupled receptor 6)
